Organism: Homo sapiens
Source: miEAA, GO Annotations indirect mature

microRNAs (204):
hsa-miR-6865-3p hsa-miR-589-5p hsa-miR-106a-5p hsa-miR-6883-5p hsa-miR-1229-3p hsa-miR-6499-3p hsa-miR-148a-3p hsa-miR-6825-5p hsa-miR-185-3p hsa-miR-3663-3p hsa-miR-4526 hsa-miR-92a-2-5p hsa-miR-764 hsa-miR-6889-5p hsa-miR-4472 hsa-miR-6795-5p hsa-miR-362-3p hsa-miR-649 hsa-miR-4746-5p hsa-miR-4749-3p hsa-miR-29b-3p hsa-miR-106b-5p hsa-miR-4722-5p hsa-miR-331-5p hsa-miR-125a-3p
hsa-miR-941 hsa-miR-6887-5p hsa-miR-6845-3p hsa-miR-7153-5p hsa-miR-6862-3p hsa-miR-539-5p hsa-miR-7155-5p hsa-let-7b-3p hsa-miR-6826-3p hsa-miR-93-5p hsa-miR-873-5p hsa-miR-656-3p hsa-miR-4492 hsa-miR-4666a-3p hsa-miR-4700-3p hsa-miR-3679-5p hsa-miR-1224-5p hsa-miR-6784-3p hsa-miR-6509-5p hsa-miR-20b-5p hsa-miR-205-5p hsa-miR-7152-3p hsa-miR-4501 hsa-miR-146b-5p hsa-miR-519a-3p
hsa-miR-4433a-3p hsa-miR-4308 hsa-miR-6859-3p hsa-miR-4745-5p hsa-miR-4447 hsa-miR-6791-5p hsa-miR-4466 hsa-miR-6763-5p hsa-miR-4731-5p hsa-miR-98-3p hsa-miR-3620-3p hsa-miR-18a-3p hsa-miR-5571-5p hsa-miR-4737 hsa-miR-6746-5p hsa-miR-6846-3p hsa-miR-199b-3p hsa-miR-519b-3p hsa-miR-3692-3p hsa-miR-767-5p hsa-miR-603 hsa-miR-149-3p hsa-miR-29c-3p hsa-miR-423-5p hsa-miR-381-5p
hsa-miR-6771-5p hsa-miR-3652 hsa-miR-6783-5p hsa-miR-127-5p hsa-miR-326 hsa-miR-335-5p hsa-miR-6731-5p hsa-miR-505-5p hsa-miR-4505 hsa-let-7f-1-3p hsa-miR-324-3p hsa-miR-519d-3p hsa-miR-8052 hsa-miR-526b-5p hsa-miR-4680-5p hsa-miR-8085 hsa-miR-3151-5p hsa-miR-1267 hsa-miR-300 hsa-miR-3605-5p hsa-miR-514a-5p hsa-miR-4498 hsa-miR-17-5p hsa-let-7a-3p hsa-miR-210-5p
hsa-miR-936 hsa-miR-6852-5p hsa-miR-6885-5p hsa-miR-330-5p hsa-miR-6824-5p hsa-miR-101-3p hsa-miR-3124-3p hsa-miR-7704 hsa-miR-6804-5p hsa-miR-1178-3p hsa-miR-186-5p hsa-miR-6793-3p hsa-miR-526b-3p hsa-miR-92a-3p hsa-miR-222-5p hsa-miR-6777-5p hsa-miR-6808-3p hsa-miR-6719-3p hsa-miR-190a-3p hsa-miR-3178 hsa-miR-4749-5p hsa-miR-4652-5p hsa-miR-4524a-3p hsa-miR-29a-3p hsa-miR-3941
hsa-miR-4667-5p hsa-miR-5187-5p hsa-miR-4711-3p hsa-miR-3940-3p hsa-miR-4700-5p hsa-miR-3660 hsa-miR-8089 hsa-miR-762 hsa-miR-615-5p hsa-miR-4789-5p hsa-miR-20a-5p hsa-miR-6858-5p hsa-miR-675-5p hsa-miR-199a-3p hsa-miR-6090 hsa-let-7a-5p hsa-miR-328-5p hsa-miR-7109-5p hsa-miR-26b-5p hsa-miR-1913 hsa-miR-4292 hsa-miR-148b-3p hsa-miR-5001-5p hsa-miR-1284 hsa-miR-3648
hsa-miR-1343-5p hsa-miR-331-3p hsa-miR-7973 hsa-miR-4689 hsa-miR-4515 hsa-miR-193b-3p hsa-miR-3199 hsa-miR-5011-5p hsa-miR-4706 hsa-miR-381-3p hsa-miR-146a-5p hsa-miR-581 hsa-miR-152-3p hsa-miR-6875-3p hsa-miR-1185-5p hsa-miR-939-5p hsa-miR-4481 hsa-miR-1272 hsa-miR-3150a-3p hsa-miR-143-5p hsa-miR-4430 hsa-miR-486-3p hsa-miR-637 hsa-miR-329-3p hsa-miR-592
hsa-miR-4489 hsa-miR-6730-3p hsa-miR-1203 hsa-miR-744-5p hsa-miR-3175 hsa-miR-519c-3p hsa-miR-3135b hsa-miR-3934-5p hsa-miR-125b-5p hsa-miR-218-5p hsa-miR-6785-5p hsa-miR-5007-3p hsa-miR-8485 hsa-miR-3127-3p hsa-miR-1296-3p hsa-miR-367-5p hsa-miR-6756-3p hsa-miR-1277-5p hsa-miR-3915 hsa-miR-2277-5p hsa-miR-2681-5p hsa-miR-8055 hsa-miR-137-3p hsa-miR-4728-5p hsa-miR-5787
hsa-miR-3129-5p hsa-miR-4283 hsa-miR-1286 hsa-miR-4767

microRNA set: histone H3K27me2/H3K27me3 demethylase activity (GO:0071558)
